Gene set: positive regulation of behavior
Species: Homo sapiens
Database: Harmonizome dataset GO Biological Process Annotations 2015
Description: Any process that activates or increases the frequency, rate or extent of behavior, the internally coordinated responses (actions or inactions) of whole living organisms (individuals or groups) to internal or external stimuli. (Gene Ontology, GO_0048520)
Link: http://amigo.geneontology.org/amigo/term/GO:0048520
Set type: biological process

Genes (121):
- ADAM10 (ADAM metallopeptidase domain 10)
- ADAM17 (ADAM metallopeptidase domain 17)
- AGER (advanced glycosylation end-product specific receptor)
- AGRP (agouti related neuropeptide)
- AIF1 (allograft inflammatory factor 1)
- ALB (albumin)
- ARTN (artemin)
- AZU1 (azurocidin 1)
- BMPR2 (bone morphogenetic protein receptor type 2)
- C1QBP (complement C1q binding protein)
- C3AR1 (complement C3a receptor 1)
- C5 (complement C5)
- CALR (calreticulin)
- CAMK1D (calcium/calmodulin dependent protein kinase ID)
- CCL19 (C-C motif chemokine ligand 19)
- CCL2 (C-C motif chemokine ligand 2)
- CCL21 (C-C motif chemokine ligand 21)
- CCL3 (C-C motif chemokine ligand 3)
- CCL5 (C-C motif chemokine ligand 5)
- CCL7 (C-C motif chemokine ligand 7)
- CCR1 (C-C motif chemokine receptor 1)
- CCR2 (C-C motif chemokine receptor 2)
- CCR4 (C-C motif chemokine receptor 4)
- CCR7 (C-C motif chemokine receptor 7)
- CD74 (CD74 molecule)
- CDH13 (cadherin 13)
- CFAP20 (cilia and flagella associated protein 20)
- CMKLR1 (chemerin chemokine-like receptor 1)
- CREB3 (cAMP responsive element binding protein 3)
- CRH (corticotropin releasing hormone)
- CXCL1 (C-X-C motif chemokine ligand 1)
- CXCL10 (C-X-C motif chemokine ligand 10)
- CXCL11 (C-X-C motif chemokine ligand 11)
- CXCL12 (C-X-C motif chemokine ligand 12)
- CXCL13 (C-X-C motif chemokine ligand 13)
- CXCL2 (C-X-C motif chemokine ligand 2)
- CXCL3 (C-X-C motif chemokine ligand 3)
- CXCL5 (C-X-C motif chemokine ligand 5)
- CXCL6 (C-X-C motif chemokine ligand 6)
- CXCL8 (C-X-C motif chemokine ligand 8)
- CXCL9 (C-X-C motif chemokine ligand 9)
- CXCR2 (C-X-C motif chemokine receptor 2)
- DSCAM (DS cell adhesion molecule)
- EDN1 (endothelin 1)
- EDN2 (endothelin 2)
- EDN3 (endothelin 3)
- EDNRA (endothelin receptor type A)
- F2RL1 (F2R like trypsin receptor 1)
- F3 (coagulation factor III, tissue factor)
- F7 (coagulation factor VII)
- FGF10 (fibroblast growth factor 10)
- FGF16 (fibroblast growth factor 16)
- FGF18 (fibroblast growth factor 18)
- FGF2 (fibroblast growth factor 2)
- GAS6 (growth arrest specific 6)
- GHRH (growth hormone releasing hormone)
- GHRL (ghrelin and obestatin prepropeptide)
- GJA1 (gap junction protein alpha 1)
- HSPB1 (heat shock protein family B (small) member 1)
- IL16 (interleukin 16)
- IL23A (interleukin 23 subunit alpha)
- IL4 (interleukin 4)
- IL6 (interleukin 6)
- IL6R (interleukin 6 receptor)
- ITGA2 (integrin subunit alpha 2)
- KDR (kinase insert domain receptor)
- LBP (lipopolysaccharide binding protein)
- LPAR1 (lysophosphatidic acid receptor 1)
- MC1R (melanocortin 1 receptor)
- MEF2C (myocyte enhancer factor 2C)
- MEGF8 (multiple EGF like domains 8)
- MET (MET proto-oncogene, receptor tyrosine kinase)
- NCKAP1L (NCK associated protein 1 like)
- NLGN1 (neuroligin 1)
- NPY2R (neuropeptide Y receptor Y2)
- NR2C2 (nuclear receptor subfamily 2 group C member 2)
- NRP1 (neuropilin 1)
- NTF3 (neurotrophin 3)
- NTRK3 (neurotrophic receptor tyrosine kinase 3)
- PDGFB (platelet derived growth factor subunit B)
- PDGFRB (platelet derived growth factor receptor beta)
- PF4 (platelet factor 4)
- PF4V1 (platelet factor 4 variant 1)
- PLA2G7 (phospholipase A2 group VII)
- PPBP (pro-platelet basic protein)
- PPM1F (protein phosphatase, Mg2+/Mn2+ dependent 1F)
- PRKCA (protein kinase C alpha)
- PRKD1 (protein kinase D1)
- PRKD2 (protein kinase D2)
- PTK2B (protein tyrosine kinase 2 beta)
- PTPRJ (protein tyrosine phosphatase receptor type J)
- RAC1 (Rac family small GTPase 1)
- RAC2 (Rac family small GTPase 2)
- RARRES2 (retinoic acid receptor responder 2)
- S100A14 (S100 calcium binding protein A14)
- S100A7 (S100 calcium binding protein A7)
- S1PR1 (sphingosine-1-phosphate receptor 1)
- SCG2 (secretogranin II)
- SEMA5A (semaphorin 5A)
- SERPINE1 (serpin family E member 1)
- SGIP1 (SH3GL interacting endocytic adaptor 1)
- SLIT2 (slit guidance ligand 2)
- SMAD3 (SMAD family member 3)
- STRA6 (signaling receptor and transporter of retinol STRA6)
- STX3 (syntaxin 3)
- STX4 (syntaxin 4)
- TGFB1 (transforming growth factor beta 1)
- THBS1 (thrombospondin 1)
- THBS4 (thrombospondin 4)
- TIRAP (TIR domain containing adaptor protein)
- TMEM102 (transmembrane protein 102)
- TNFSF14 (TNF superfamily member 14)
- UCN (urocortin)
- UTS2 (urotensin 2)
- UTS2R (urotensin 2 receptor)
- VEGFA (vascular endothelial growth factor A)
- VEGFC (vascular endothelial growth factor C)
- VEGFD (vascular endothelial growth factor D)
- WNT5A (Wnt family member 5A)
- XCL1 (X-C motif chemokine ligand 1)
- ZNF580 (zinc finger protein 580)
